Cell type: Stem cell, Ovary
Species: Homo sapiens
Database: CellMarker 2.0
Cell Ontology: CL:0000034
Papers: SALL4 is a novel sensitive and specific marker for metastatic germ cell tumors, with particular utility in detection of metastatic yolk sac tumors. Cancer 2009 (PMID 19365862) | Identification of CD133-, CD34- and KDR-positive cells in the bovine ovary: a new site of vascular wall resident endothelial progenitor cells. Clinical hemorheology and microcirculation 2012 (PMID 22954638) | Localization of the stem cell markers LGR5 and Nanog in the normal and the cancerous human ovary and their inter-relationship. Acta histochemica 2012 (PMID 23092806) | S100B Mediates Stemness of Ovarian Cancer Stem-Like Cells Through Inhibiting p53. Stem cells (Dayton, Ohio) 2016 (PMID 27501952) | Isolation and in vitro culture of ovarian stem cells in Chinese soft-shell turtle (Pelodiscus sinensis). Journal of cellular biochemistry 2018 (PMID 29923352) | Tryptophanyl-tRNA Synthetase, a Novel Damage-Induced Cytokine, Significantly Increases the Therapeutic Effects of Endometrial Stem Cells. Molecular therapy : the journal of the American Society of Gene Therapy 2020 (PMID 32592690) | LGR6 Promotes Tumor Proliferation and Metastasis through Wnt/β-Catenin Signaling in Triple-Negative Breast Cancer. Molecular therapy oncolytics 2020 (PMID 32775619) | Procr functions as a signaling receptor and is essential for the maintenance and self-renewal of mammary stem cells. Cell reports 2022 (PMID 35320720)
Tissue: Ovary
Condition: normal

Marker genes (18):
- LGR5 (leucine rich repeat containing G protein-coupled receptor 5): experiment (PMID 23092806)
- PDGFRB (platelet derived growth factor receptor beta): experiment (PMID 32592690)
- CCR7 (C-C motif chemokine receptor 7): experiment (PMID 35427494)
- LGR6 (leucine rich repeat containing G protein-coupled receptor 6): experiment (PMID 32775619)
- ENG (endoglin): experiment (PMID 32592690)
- PROM1 (prominin 1): reported as CD133; experiment (PMID 22954638, 27501952)
- POU5F1 (POU class 5 homeobox 1): reported as OCT4; experiment (PMID 27501952)
- LEF1 (lymphoid enhancer binding factor 1): experiment (PMID 35427494)
- TCF7 (transcription factor 7): experiment (PMID 35427494)
- PTPRC (protein tyrosine phosphatase receptor type C): reported as CD45; experiment (PMID 32592690)
- CD28 (CD28 molecule): experiment (PMID 35427494)
- PROCR (protein C receptor): review (PMID 35320720)
- CD34 (CD34 molecule): experiment (PMID 32592690)
- NT5E (5'-nucleotidase ecto): reported as CD73; experiment (PMID 32592690)
- IL7R (interleukin 7 receptor): experiment (PMID 35427494)
- NANOG (Nanog homeobox): experiment (PMID 23092806, 27501952, 29923352)
- SALL4 (spalt like transcription factor 4): experiment (PMID 19365862)
- CD44 (CD44 molecule (IN blood group)): experiment (PMID 32592690)
